concave side of sperm head
Rattus norvegicus, Gene Ontology annotations

The concave part of the late spermatid head or spermatozoon head that forms the ventral portion of the head, particularly in some rodent species.

Identifier: GO:0061830
Parent terms: is a cellular anatomical structure; part of sperm head
Aspect: cellular component
Evidence codes: IDA direct assay

Genes annotated directly (3):
- Actr3 (actin related protein 3): located in, IDA PMID:22332112
- Arpc2 (actin related protein 2/3 complex, subunit 2): located in, IDA PMID:23403943
- Ddx6 (DEAD-box helicase 6): located in, IDA PMID:24141902
